EFGARTIGIMOD ALFA
Homo sapiens, Harmonizome dataset DGIdb Drug Targets 2026

Link: https://dgidb.org/results?searchType=drug&searchTerms=EFGARTIGIMOD ALFA
Set type: drug
Association: protein-drug associations by data aggregation and curation
Measurement: association by data aggregation

Genes (9):
- FCGRT (Fc gamma receptor and transporter)
- CHRNA5 (cholinergic receptor nicotinic alpha 5 subunit)
- CHRNA6 (cholinergic receptor nicotinic alpha 6 subunit)
- CHRNE (cholinergic receptor nicotinic epsilon subunit)
- CHRNB1 (cholinergic receptor nicotinic beta 1 subunit)
- CHRNA1 (cholinergic receptor nicotinic alpha 1 subunit)
- CHRNA3 (cholinergic receptor nicotinic alpha 3 subunit)
- CHRNA4 (cholinergic receptor nicotinic alpha 4 subunit)
- CHRNA7 (cholinergic receptor nicotinic alpha 7 subunit)
